Organism: Drosophila melanogaster
Source: Gene Ontology annotations
Aspect: biological process
Evidence codes: IMP mutant phenotype

Genes annotated directly (2):
- dnr1 (defense repressor 1): involved in, IMP PMID:23613578
- nub (nubbin): involved in, IMP PMID:24010524

Further genes annotated to more specific terms (7):
casp, mir-981, mir-9a, PGRP-LB, PGRP-SC1a, PGRP-SC1b, PGRP-SC2

GO term: negative regulation of antibacterial peptide biosynthetic process
Any process that stops, prevents, or reduces the frequency, rate, or extent of antibacterial peptide biosynthesis.
Identifier: GO:0002809
Synonyms: down regulation of antibacterial peptide biosynthetic process; down-regulation of antibacterial peptide biosynthetic process; downregulation of antibacterial peptide biosynthetic process
Parent terms: is a negative regulation of antibacterial peptide production; is a negative regulation of antimicrobial peptide biosynthetic process; is a regulation of antibacterial peptide biosynthetic process
Regulates: negatively regulates antibacterial peptide biosynthetic process
Child terms with annotated genes: negative regulation of biosynthetic process of antibacterial peptides active against Gram-negative bacteria (8)
